Organism: Homo sapiens
Source: Harmonizome dataset Pathway Commons Protein-Protein Interactions
Set type: interacting protein
Association: protein-protein associations from low-throughput or high-throughput protein-protein interaction data
Measurement: association by data aggregation

Genes (1449):
A2M, AAK1, AAMP, AARS1, ABCD3, ABCF1, ACACA, ACACB, ACADM, ACAT1, ACLY, ACOT13, ACOT8, ACOX1, ACTA1, ACTA2, ACTB, ACTBL2, ACTL6A, ACTN1, ACTN4, ACTR3, ADRA1B, ADRB2, AFDN,
AFG3L2, AGA, AGL, AGO1, AGO2, AGO3, AGRN, AHCY, AHNAK, AHSA1, AHSG, AIFM1, AIMP1, AIMP2, AKR1C1, ALB, ALDH1B1, ALDH2, ALDH3A2, ALDH9A1, ALDOA, ALDOC, ALOX12, ALOX12B, ALYREF,
AMPD1, AMPD3, ANAPC1, ANK2, ANKFY1, ANP32A, ANP32B, ANXA1, ANXA2, ANXA4, ANXA7, AOAH, AP1M1, AP2A1, AP2A2, AP2B1, AP2M1, AP4E1, APC, APOA1, APOA2, APOA4, APOB, APOBEC3B, APOBEC3C,
APOC1, APOC2, APOC3, APOE, ARF1, ARF6, ARFGEF2, ARG1, ARHGEF1, ARL2, ARMC2, ARPC3, ARPC4, ASAH1, ATG16L1, ATG3, ATG4A, ATG4B, ATG7, ATM, ATP1A1, ATP1A2, ATP2A2, ATP5F1A, ATP5F1B,
ATP5F1C, ATP5MG, ATP5PO, ATP6V1B2, ATP6V1G2, ATXN10, ATXN2L, AURKA, AURKB, AZGP1, AZI2, BAG2, BAG4, BAG6, BCAP31, BCAR1, BCAR3, BCAS2, BCKDHA, BCL2L2-PABPN1, BEND5, BMP2K, BRIX1, BROX, BTK,
BUB3, BZW2, C18orf32, C1QBP, C4A, C8orf33, CABLES1, CACNA1I, CACYBP, CAD, CALCOCO2, CALM1, CALML5, CALR, CAMK1D, CAMK2D, CAMK2G, CAMKK2, CAMTA1, CAND1, CANX, CAP1, CAPRIN1, CAPZA1, CAPZB,
CARM1, CAT, CAV1, CAVIN1, CBL, CBLB, CBR3, CBS, CBX3, CCNT1, CCT2, CCT3, CCT4, CCT5, CCT6A, CCT7, CCT8, CDC42, CDC45, CDC5L, CDCA4, CDCP1, CDH12, CDK1, CDK3,
CDK4, CDSN, CELF2, CENPE, CEP44, CFB, CFD, CFH, CFL1, CHD4, CHKB, CHLSN, CHMP2A, CHTOP, CIRBP, CIZ1, CKAP4, CKAP5, CKB, CLCA2, CLIC1, CLIC2, CLIC5, CLINT1, CLNS1A,
CLTB, CLTC, CLTCL1, CLU, CNN2, CNN3, CNOT1, COA6, COL8A1, COMT, COPA, COPB1, COPB2, COPE, COPS5, COPS6, CORO1B, CORO1C, COXFA4, CP, CPAP, CPNE1, CPSF1, CPSF6, CPSF7,
CRB1, CRK, CRKL, CROT, CSE1L, CSNK2A1, CSNK2A2, CSNK2B, CST3, CSTA, CSTB, CTNNA1, CTNND1, CTPS1, CTR9, CTSA, CTSD, CUL1, CUL2, CUL3, CUL4B, CUL5, CUL9, CYP2C8, CYP4Z2P,
DAB2, DAP3, DARS1, DAZAP1, DBN1, DCD, DCUN1D1, DDB1, DDOST, DDR1, DDX1, DDX17, DDX18, DDX20, DDX21, DDX24, DDX27, DDX3X, DDX41, DDX47, DDX5, DDX6, DENND3, DERL1, DGAT2L7P,
DGKG, DHX15, DHX30, DHX36, DHX57, DHX8, DHX9, DIAPH1, DICER1, DIMT1, DKC1, DLAT, DLD, DLST, DMD, DNAAF4, DNAJA1, DNAJA2, DNAJA3, DNAJB1, DNAJC10, DNAJC13, DNAJC7, DOCK7, DOK1,
DOK7, DPF2, DSC1, DSC2, DSG1, DSG4, DSP, DST, DUT, DYNC1H1, DYNC1I2, DYNC1LI1, DYNC1LI2, DYNLL1, EBNA1BP2, ECH1, ECPAS, EEA1, EEF1A1, EEF1A2, EEF1B2, EEF1D, EEF1G, EEF2, EFNB1,
EFTUD2, EGFR, EIF2AK2, EIF2B3, EIF2S3, EIF3A, EIF3B, EIF3C, EIF3D, EIF3E, EIF3F, EIF3G, EIF3H, EIF3I, EIF3K, EIF3L, EIF4A1, EIF4A3, EIF4G1, EIF4H, EIF5, EIF5A, EIF5A2, EIF5B, EIF6,
ELAVL1, ELN, EMG1, ENO1, ENO2, EPB41, EPDR1, EPHA2, EPHB4, EPN1, EPPK1, EPRS1, EPS15, ERBB2, ERH, ERLIN2, ESYT1, ESYT2, ETF1, EVPL, EWSR1, EXOC6, EXOSC1, EXOSC10, EXOSC2,
EXOSC3, EXOSC4, EXOSC9, EZR, F2, F7, F8, FAM120A, FAM91A1, FARSB, FASN, FASTKD4, FAU, FBL, FBXO22, FDFT1, FEN1, FER, FERMT3, FGA, FGFR1, FHL2, FLCN, FLG, FLG2,
FLII, FLNA, FLNB, FLNC, FLOT1, FLOT2, FN1, FNIP1, FOXK1, FOXK2, FSCN1, FTO, FTSJ3, FUS, FYCO1, G3BP1, G3BP2, G6PD, GABARAP, GABARAPL1, GABARAPL2, GABBR1, GAK, GALE, GANAB,
GAPDH, GAR1, GARIN5B, GARS1, GART, GCN1, GDI2, GEMIN4, GEMIN5, GFAP, GGH, GJC2, GLA, GLO1, GLRX3, GLUD1, GM2A, GMDS, GMPPA, GMPS, GNAI3, GNL3, GOLGA2, GOLGA4, GOLGB1,
GPC4, GPC6, GPI, GPRC5A, GRAP2, GRB2, GRPEL1, GRSF1, GRWD1, GSK3A, GSK3B, GSN, GSTK1, GSTO1, GSTP1, GTF2I, GTF3C3, GTPBP4, GUCY2F, GYG1, GYS1, H1-0, H1-1, H1-10, H1-2,
H1-3, H1-4, H1-5, H2AC1, H2AC4, H2AZ2, H2BC11, H2BC12L, H2BC13, H2BC21, H2BC7, H4C6, HACD3, HADHA, HADHB, HAT1, HBA2, HCFC1, HCFC2, HDAC1, HDAC6, HEBP1, HERC2, HLA-B, HMGA1,
HMGB1, HMGB2, HNRNPA0, HNRNPA1, HNRNPA2B1, HNRNPA3, HNRNPAB, HNRNPC, HNRNPCL1, HNRNPD, HNRNPDL, HNRNPF, HNRNPH1, HNRNPH2, HNRNPH3, HNRNPK, HNRNPL, HNRNPM, HNRNPR, HNRNPU, HNRNPUL1, HNRNPUL2, HP, HP1BP3, HPRT1,
HPX, HRNR, HSD17B10, HSD17B4, HSDL2, HSP90AA1, HSP90AA2P, HSP90AB1, HSP90AB2P, HSP90B1, HSPA1B, HSPA1L, HSPA4, HSPA4L, HSPA5, HSPA6, HSPA7, HSPA8, HSPA9, HSPB1, HSPD1, HSPE1, HSPG2, HSPH1, HTATSF1,
HUWE1, HYOU1, IARS1, ICAM4, IDI1, IDS, IGDCC4, IGF2BP1, IGF2BP2, IGF2BP3, IGF2R, IGHG1, IGHG2, IGHM, IGKC, IGKV1-5, IGLC1, IGLL1, IKBKE, ILF2, ILF3, ILK, IMPDH2, INPPL1, IPO4,
IPO5, IPO7, IQCB1, IQGAP1, IQGAP2, IQSEC1, IRGQ, IRS4, ITGA2, ITGA4, ITGA5, ITGAV, ITGB1, ITGB4, ITGB5, ITIH1, JARID2, JUN, JUP, KANK2, KARS1, KBTBD6, KCNH2, KCNMA1, KEAP1,
KHDRBS1, KHSRP, KIAA0232, KIDINS220, KLB, KLHL12, KLK3, KPNA2, KPNB1, KRT1, KRT10, KRT13, KRT14, KRT15, KRT16, KRT17, KRT18, KRT19, KRT2, KRT24, KRT27, KRT3, KRT31, KRT32, KRT33B,
KRT35, KRT4, KRT6A, KRT6B, KRT6C, KRT7, KRT71, KRT73, KRT75, KRT76, KRT77, KRT78, KRT8, KRT80, KRT81, KRT82, KRT85, KRT9, KTN1, KYAT3, LAMB2, LANCL1, LARP1, LARP4B, LARS1,
LASP1, LAT, LCP1, LDB3, LDHA, LDHB, LETM2, LGALS1, LGALS3BP, LGALS7B, LGMN, LGR4, LIMA1, LIN7A, LLGL1, LMNA, LRBA, LRRC15, LRRC47, LRRC59, LSM12, LSM2, LTBP4, LTV1, LUC7L2,
LYAR, LYZ, MACF1, MAGOH, MAP1A, MAP1B, MAP1LC3A, MAP1LC3B, MAP1S, MAP3K11, MAP4, MAP7, MAP7D1, MAPK14, MAPK8, MAPRE1, MARK1, MARK2, MARK3, MARK4, MARS1, MAT2A, MATR3, MCCC1, MCCC2,
MCM2, MCM3, MCM5, MCM6, MDH2, MDM2, MDN1, MELK, MET, MIA2, MIF, MKI67, MLEC, MMP2, MOV10, MPP1, MPP2, MRE11, MRPL12, MRPL13, MRPS11, MRPS14, MRPS22, MRPS23, MRPS27,
MRPS28, MRPS34, MRPS6, MRTO4, MSH6, MSN, MTAP, MTHFD1, MTHFD1L, MTPN, MTREX, MVP, MYBBP1A, MYCBP2, MYH10, MYH9, MYL12A, MYL12B, MYL4, MYL6, MYLK2, MYLK3, MYO1B, NAA15, NACA,
NAP1L1, NAP1L4, NAPA, NAPG, NARS1, NAT10, NBR1, NCBP1, NCOA3, NCOA5, NCOA7, NDUFA2, NDUFA5, NDUFA9, NDUFS1, NDUFS3, NDUFV2, NECAP2, NEDD4, NEDD8, NEK1, NEK9, NFKB1, NHP2, NIF3L1,
NIP7, NIPSNAP1, NIPSNAP2, NKRF, NLRC4, NME1, NME2, NOC3L, NOM1, NONO, NOP2, NOP58, NPHS1, NPM1, NQO2, NSMAF, NSUN2, NUAK1, NUCLEOLIN, NUDT1, NUDT16L1, NUDT21, NUFIP2, NUMA1, NUP155,
NUP205, NUP210, NUP214, NUP88, NXF1, OAT, OBSL1, OGT, OLA1, OR2T6, OR3A2, OR8D2, P4HB, PA2G4, PABPC1, PABPC4, PABPN1, PACS1, PAFAH1B2, PAICS, PAIP2, PALB2, PAPPA, PC, PCBD1,
PCBP1, PCBP2, PCCA, PCCB, PCDH1, PCED1B, PCMT1, PCNA, PDAP1, PDCD10, PDCD5, PDCD6, PDCD6IP, PDE4B, PDHB, PDIA3, PDIA4, PDIA6, PDLIM5, PDPK1, PDXK, PDZRN4, PEBP1, PEF1, PEG3,
PELP1, PEX19, PF4V1, PFKL, PFKP, PFN1, PFN2, PGAM2, PGAM5, PGK1, PHB1, PHB2, PHC3, PHGDH, PI4KA, PICALM, PIGK, PIK3R2, PIM1, PIP, PKM, PKN1, PKN2, PKP1, PKP2,
PLA2G4F, PLAG1, PLEC, PLOD1, PLOD3, PLRG1, PLS3, PNMA2, POF1B, POFUT2, POLR1A, POLR1C, POLR2A, POLR2C, POLR2E, POTEKP, PPA1, PPBP, PPIA, PPID, PPL, PPP1CA, PPP1CC, PPP2CA, PPP2CB,
PPP2R1A, PPP2R1B, PPP2R2B, PPP3CB, PPP4C, PRDX1, PRDX2, PRDX3, PRDX4, PRDX6, PRH2, PRKAA1, PRKAA2, PRKAB1, PRKAB2, PRKACA, PRKAG1, PRKAG2, PRKAR2A, PRKCA, PRKCB, PRKCD, PRKCI, PRKCSH, PRKCZ,
PRKDC, PRMT1, PRMT5, PRPF19, PRPF38B, PRPF39, PRPF4, PRPF40A, PRPF6, PRPF8, PRPH, PRPS2, PRRC2C, PRSS1, PRSS3, PRSS3P2, PSD4, PSMA2, PSMA4, PSMA5, PSMA6, PSMA7, PSMB1, PSMB2, PSMB3,
PSMB4, PSMB5, PSMC1, PSMC2, PSMC3, PSMC4, PSMC5, PSMC6, PSMD1, PSMD11, PSMD12, PSMD13, PSMD2, PSMD3, PSMD4, PSME3, PSMG1, PSMG2, PSPC1, PTBP1, PTGES3, PTK2, PTK2B, PUF60, PURA,
PWP1, PXN, PYGL, QARS, QKI, QPCT, QTRT2, R3HCC1, RAB10, RAB11B, RAB11FIP5, RAB15, RAB1A, RAB33B, RAB35, RAB39A, RAB3GAP2, RAB5C, RAB7A, RAC1, RACK1, RAD50, RAE1, RALY, RAN,
RANBP2, RANBP3, RANBP6, RANGAP1, RAP1B, RAP2B, RARS1, RASSF1, RASSF5, RBBP4, RBBP6, RBBP7, RBM12, RBM12B, RBM14, RBM15, RBM15B, RBM22, RBM25, RBM28, RBM3, RBM34, RBM39, RBM4B, RBM7,
RBMX, RBMXL1, RBMXL2, RCBTB1, RCC1, RCC2, RCN2, RDX, RECQL4, RESF1, RFC1, RFC2, RFC4, RFC5, RFX7, RLF, RNH1, RNMT, RNPS1, RO60, RPA1, RPA2, RPF2, RPL10, RPL10A,
RPL10L, RPL11, RPL12, RPL13, RPL13A, RPL14, RPL15, RPL17, RPL18, RPL18A, RPL19, RPL21, RPL22, RPL23, RPL23A, RPL24, RPL26L1, RPL27, RPL27A, RPL28, RPL29, RPL3, RPL30, RPL31, RPL34,
RPL35, RPL35A, RPL36, RPL37A, RPL38, RPL4, RPL5, RPL6, RPL7, RPL7A, RPL7L1, RPL8, RPLP0, RPLP1, RPLP2, RPN1, RPN2, RPS10, RPS11, RPS12, RPS13, RPS14, RPS15, RPS15A, RPS16,
RPS17, RPS18, RPS19, RPS2, RPS20, RPS21, RPS23, RPS24, RPS25, RPS26, RPS27, RPS27L, RPS28, RPS29, RPS3, RPS3A, RPS4X, RPS5, RPS6, RPS6KA1, RPS6KA3, RPS6KA4, RPS6KA6, RPS7, RPS8,
RPS9, RPSA, RPTN, RRBP1, RRP1, RRS1, RSL1D1, RSU1, RTCB, RTKN2, RTRAF, RUVBL1, RUVBL2, RYR2, S100A11, S100A16, S100A7, S100A8, S100A9, S1PR5, SAA4, SACK1H, SACS, SAFB, SAFB2,
SAMHD1, SAR1A, SCAF1, SCN5A, SCRIB, SDHA, SDHB, SEC22B, SEC23A, SEC23B, SEC24A, SEC24B, SEC24C, SEC61A1, SEC61B, SEPTIN2, SEPTIN9, SERBP1, SERPINB12, SERPINB13, SERPINB2, SERPINB3, SERPINB4, SERPIND1, SERPING1,
SERPINH1, SERTAD4, SET, SETDB2, SETX, SF1, SF3A1, SF3A3, SF3B1, SF3B2, SF3B3, SF3B4, SFN, SFPQ, SGO2, SGPL1, SH3BP5, SHC1, SHMT1, SIK2, SIK3, SIPA1, SKA1, SKA2, SKA3,
SLA2, SLC16A1, SLC1A5, SLC25A1, SLC25A13, SLC25A3, SLC25A5, SLC25A6, SLC3A2, SLC48A1, SLC6A9, SLC9A8, SLK, SMAP2, SMARCA4, SMARCB1, SMARCC1, SMARCC2, SMC1A, SMC2, SMC4, SMCHD1, SNAP23, SND1, SNRNP200,
SNRNP27, SNRNP40, SNRNP70, SNRPA, SNRPA1, SNRPB, SNRPB2, SNRPC, SNRPD1, SNRPD2, SNRPD3, SNRPE, SNRPF, SNRPG, SNU13, SORBS3, SPAST, SPATA31A7, SPR, SPTA1, SPTAN1, SPTBN1, SQSTM1, SRI, SRP14,
SRP9, SRPK1, SRPX, SRRM2, SRRT, SRSF1, SRSF10, SRSF11, SRSF2, SRSF3, SRSF4, SRSF5, SRSF7, SRSF9, SSB, SSBP1, SSR4, ST13, STAT3, STAU1, STBD1, STIP1, STK10, STK3, STK33,
STK4, STOM, STON2, STRAP, STRBP, STX4, STXBP3, SUB1, SUGP2, SUMO1, SUMO2, SUMO3, SUPT16H, SUPT5H, SURF4, SYK, SYNCRIP, TAF15, TAGLN2, TANK, TARDBP, TARS1, TBC1D15, TBC1D2B, TBK1,
TBKBP1, TCHP, TCP1, TECR, TEFM, TENM3, TEX10, TF, TFAM, TFG, TFRC, TGM1, TGM2, TGM3, TGM4, THOC2, THOC6, THRAP3, TIA1, TIAL1, TIAM1, TIMM50, TK1, TKT, TLN1,
TLN2, TMC1, TMED10, TMED2, TMED9, TMEM160, TMPO, TNIK, TNK1, TNK2, TNPO1, TNRC6B, TNS3, TOP1, TP53BP1, TP63, TPI1, TPM3, TPR, TRA2A, TRAP1, TRAPPC11, TRIM21, TRIM28, TRIM29,
TRIM41, TRIM45, TSC22D1, TSLIG3A, TSR1, TSR2, TTBK2, TTC9C, TTLL12, TTN, TTPAL, TTR, TUBA1A, TUBA1B, TUBA1C, TUBA3C, TUBA4A, TUBB, TUBB1, TUBB2A, TUBB3, TUBB4B, TUBB6, TUFM, TUT4,
TWF1, TXN, U2AF1, U2AF2, U2SURP, UACA, UBA5, UBA52, UBASH3B, UBB, UBC, UBE2L3, UBE2M, UBE2N, ULK3, UNC80, UPF1, UPF2, USP15, USP39, UTRN, VAPA, VASP, VCL, VCP,
VDAC2, VIM, VPS26A, VPS28, VPS35, VSIG8, VTN, WBP2, WDFY3, WDR11, WDR45B, WDR48, WDR5, WDR62, WDR77, XPNPEP3, XPO1, XPOT, XRCC5, XRCC6, XRN2, YAE1, YBEY, YBX1, YBX3,
YES1, YLPM1, YTHDC2, YTHDF2, YWHAB, YWHAE, YWHAG, YWHAH, YWHAQ, YWHAZ, ZBTB4, ZC3H4, ZC3HAV1, ZC3HAV1L, ZCCHC8, ZNF207, ZNF232, ZNF292, ZNF326, ZNF510, ZNF638, ZNF676, ZW10, ZYX

Gene set: KRT5
keratin 5, type II. The protein encoded by this gene is a member of the keratin gene family. The type II cytokeratins consist of basic or neutral proteins which are arranged in pairs of heterotypic keratin chains coexpressed during differentiation of simple and stratified epithelial tissues. This type II cytokeratin is specifically expressed in the basal layer of the epidermis with family member KRT14. Mutations in these genes have been associated with a complex of diseases termed epidermolysis bullosa simplex. The type II cytokeratins are clustered in a region of chromosome 12q12-q13. [provided by RefSeq, Jul 2008] (NCBI Entrez Gene Database, 3852)
Link: http://www.ncbi.nlm.nih.gov/gene/3852
